Gene set: GOMF_SIGNALING_RECEPTOR_BINDING
Species: Homo sapiens
Database: MSigDB 2026.2.Hs, GO molecular function
Description: signaling receptor binding
Exact source: GO:0005102

Members (1356):
FPR1 MADCAM1 EFNA5 FGFR1 NRXN3 ENSA PDZK1 PIDD1 DERL1 SH2B1 PRMT2 IGHD CACNG3 ADAM8 TNFSF18 CNTF IL11 SVEP1 PTGER1 NGEF BICD1 WNT1 CCDC88A PALM ARTN
CSF1 HSP90AA1 ITGA9 MSTN EFNA2 GUSB DEFB114 ARPP19 HSPG2 IKBKG WNT2 SEMA4F FGF5 YARS1 ADIPOQ DHH AGR2 DNER IFNA14 NOTCH2NLB DVL1 C1QL1 IL6R RIPK2 SPG21
FGG AAK1 IFNA13 EMP2 IL23A PDPN PDCD6IP LCN1 AP2A1 CLPTM1 CD8B TARM1 RTP5 IGHE TRAT1 GAB2 GRIPAP1 PTPRD INS-IGF2 PLPP3 CASP8 TESPA1 ANGPT4 VWF NPW
IFNB1 CFLAR WNT8A SMO AR DTX1 TNFSF10 BTNL10P SEMA6B IL13 MICB FER PLA2G2C PTPN2 USP15 KCNJ8 PYY3 GCG GRM5 DKK1 BMP6 IL1B WNT5B LCK PTPN11
DAZAP2 NLGN3 ACE OSMR SEMA3G ADRB1 P2RX4 GFRAL SOCS5 MYO9B GH2 TGFBR1 ASXL2 SRPX2 EPHA7 MARCHF1 HCK NMB RAET1L VAV3 SOCS1 KCTD10 PTPRJ PLA2G1B GABARAPL2
ICAM4 SHANK1 TLR2 GALNT11 BEX1 ATXN2 BEX3 PCNA CCL17 CR2 NODAL IAPP AMH RIC3 EPHB2 OPHN1 C5 CXCL8 BTNL2 TGFBR3L S100A13 TMED1 HYAL2 LTA WNT6
ADAMTS13 CRLF1 FLT3LG ADAM28 IGFL2 MARCO GRAP SNX5 MST1L CCL2 EBI3 TNFSF8 SYNDIG1 IL18 CCKBR NPTN SACS MRAP2 ADAM15 CASP8AP2 TAC3 HOMER2 TGFBR3 ARNT2 BBS1
IL12RB1 CCDC88C NGF PF4 MADD NPVF DUT NXPH4 ACTN3 RNF135 KISS1 IGF1 DOK2 RAET1G IL3 ITGB1BP1 HLA-A PHB1 HCST SYTL3 S100A8 IL1RN NPPA TNK2 NMU
WNT2B ARHGEF12 NPFF PTPN4 CNRIP1 PLCG1 SPRED1 APOE CD8A CLSTN3 TRIM37 ITGBL1 TNXB CLTC CREB3 A2M THPO CXCL5 TRIP6 GRB10 ADM CAPRIN2 OPRK1 OXT TSPAN8
IFNW1 CCL11 MST1 GNA14 SOCS3 RIMBP3 ARFGEF2 ANGPTL6 ANGPTL3 MTSS1 JAK3 PARK7 IFNA10 CRP IL21 FGF19 UBXN2A LHB LRRTM2 APOB TENM1 JAML TAOK2 RALA BTN2A2
PDGFD MRAP NLGN4Y TGFBRAP1 ADAMTS8 IBSP HOMER1 XCL1 SYTL5 TAP2 IL6 PRNP DUSP3 ABL1 NOTCH1 TACC1 CCL3L3 SIVA1 NES KLRC4-KLRK1 PRTN3 TRAV29DV5 ERBB2 AKAP5 ICAM5
FPR2 STAP1 CACNG8 ADAM23 LAMA3 AMACR SSTR3 LRP4 HGF CHN1 HLA-F ATRNL1 TRAK2 HSP90B1 EFNB2 SRMS NECAB2 FKBP1A ADORA1 LRP1 PCSK9 ITGA1 HLA-H ILK TNFSF15
NTF4 IGHA1 FGF8 ELMO2 FEM1A DNAJB11 FGR ECM2 VIP CAMK2A PLAUR NDP IL25 ITGB6 P2RX7 F11R CD177 LAMB1 KIR3DL2 WNT16 PRL GNA15 LDLRAP1 FERMT2 PDGFC
CD40LG WNT3A IDUA TLN2 NXPH2 RASL11B EFNA3 RPGRIP1L SDCBP RSPO2 IL7 SAA1 ADAM22 SERPINE1 CREG1 IFNA6 ITGAV IL1A SELP ABCA1 INHBC ITGB4 PRLH TNFSF4 SIPA1L1
MSN IL33 PF4V1 DEFB130B CDH26 LY6E SEMA6D ITGB5 GRB14 C3 PIK3CG IL36B GAB4 ANXA7 SNX6 HLA-B CXCL9 DEFB4A IL1RAPL1 HAP1 OSTN SLC39A1 EGFL7 CX3CR1 CHUK
TRAK1 RARA BMP10 HAMP IGHA2 GRP FGF16 DEFB109B CCL24 SHH MAGI2 CHAC1 GDF11 HLA-G GABARAPL3 ANO1 STAT1 TLR1 CACNG2 GFAP RAET1E LAMA5 LINGO1 ARHGEF16 CALM3
CKLF LAMB2 TYK2 HILPDA GAS6 LGR6 RELN EFNA4 CRKL FEM1B SMAD2 APP FRS2 CCL26 HTR1A TRBV12-3 SLIT1 ITGB1BP2 BTN1A1 NOTCH4 EFNB1 FGF17 NPY IFNA21 CBL
SNX17 IL17F NXPH3 GRIA1 MUC4 SYTL2 PACRG YES1 BTNL3 CRIPTO3 BAG6 ARNT SCYL2 ADORA2A ITGA2 SLURP2 ARR3 CSH1 VTCN1 CCL7 ASXL3 TLR6 BMP3 GABARAP LGALS8
DEFB106B TMBIM1 CALCB SMARCD3 SHISA7 CCL3 DMD PROK2 ZBTB16 DMP1 SEC14L1 SYTL1 NR1H2 LY6S LRP6 ERN1 NETO2 CD36 SEMA6A VPS35 TSLP GLMN FGF21 BAMBI RND1
S100A12 GLG1 AIP ITPRID1 GRB2 LRRC4B APLP1 TUBB3 SEMA4A JAK1 RTP4 CCK CYTL1 RARRES2 SHISA6 TNFSF14 SNX1 F7 SEMA4C EMILIN1 STOML2 PPBP ACP4 GDF5 TRDN
COL16A1 IL37 SPX FGF1 LRP12 STUB1 MS4A1 TGFB2 LRIG2 ITGAX APOL2 TENM2 FYN LIF PANX1 S1PR3 LMBRD1 CSF2 CCL22 EDN2 RASGRF1 SFRP2 KNG1 CASR IZUMO1
USP20 EPHA4 GNAQ CRIPTO ERBB3 DEFB133 IL36A PDZK1P1 PPP1R9B F2RL1 HFE TREM2 CCL28 CD160 ARRDC3 LILRB1 EGFL8 POMC HBA1 IL36G SYK EDA IRS2 HLA-E TULP3
DEFB110 ANGPTL2 APLN SNW1 ZPR1 ITGB7 GFRA1 PRKCA NSF OSM SEMA4G WNT8B PKD2 HNF4A PXDN CNPY3 USP4 MFGE8 LEP ACTN1 YWHAG IFNL1 NXPH1 PTK2B SCP2
UTS2B SRC SFRP1 FGA PTH SLC6A4 FGF22 JAG2 SH3BP1 IL27 LANCL1 CXCL14 TRAF3IP2 KL RLN3 FGF6 SMAD7 ADRA2C CCL27 GIP PLAT FGF23 RTP1 IRS1 ENPP1
SERPINE2 SPRED2 PPIA PIK3R2 IFNG TMED2 S100A7 SHANK3 TSPOAP1 PPY IL38 WNT11 TLR9 LYN FRMD5 UNC93B1 FRK PLXNB1 PCSK1N VEGFC REEP1 COMP CNIH4 IGHG4 DVL3
TGFB3 IGHM RSPO3 CCNB1 NCSTN IGF2 FCN3 CD2 ISG15 XCL2 LTB APOF NCK1 PLCL2 VEGFB GBA1 EDIL3 BMP2 SOCS2 PDGFRA ERBB4 MARCHF8 HHLA2 ULBP1 ZDHHC17
CCL1 DLG3 RAPSN NRG3 IL31 TAPBP TGFB1I1 NCOA2 ANKS1B DST KLB CCN2 CXCL12 IL9 HOMER3 NRTN IFNK SEMA6C NEDD4 GLA CCR2 BTNL8 FGF10 FZD7 FGF7
GABRB1 PMCHL2 NRXN1 TGFBR2 DDT ANGPT1 TGFBI MAG SLA SEMA3D CCN6 PLXNC1 PLSCR1 AP2M1 APOC3 SLIT2 WNT9A ICAM1 BMP7 IFNE MICA ICOSLG EDN3 SRI FBLN1
SORBS1 FASLG CUL3 LYNX1 CTNND1 SOS1 EDN1 PICK1 CCL15 IL10 GPR15LG KLRK1 ARF4 CCL25 GPHA2 IL1R1 HMGB2 GABARAPL1 NOL3 IGFL3 TSPAN9 GNRH2 DSCAM DOCK4 GPRASP2
FLOT1 PIBF1 DEFB103B PDGFB NRG1 CTNNB1 NLGN4X PTHLH DGKQ CCN5 CCN1 FGF2 BTN3A1 NTS MYD88 ITGA4 IGF1R CLIC6 SCUBE3 PTK2 TRAF3 ANG TGFB1 GPHB5 PTK6
WNT3 LEFTY2 REEP2 IGFBP4 JCHAIN SH2B2 ECM1 GNAI1 PITPNM2 GNA13 AQP1 FCRL6 FBLN5 ITCH EPGN ADAM10 DEFB1 STRAP EREG CPNE3 RIMBP3B S1PR1 SMAD3 USP33 SEMA7A
SH2B3 ELAPOR2 CMTM1 LAMA4 CDC42 RSPO1 CD81 PTPN1 ADAM11 RSPO4 JAM2 GATA3 WNT10A CXCL16 FNTA FCER2 FGB ANGPT2 PNOC HSPA1A PECR KIR2DS4 HLA-C BTN2A1 WNT10B
RTP2 GNAS NPB GRK2 RAB8B PTPN14 BDKRB2 VWDE CNOT9 RER1 IFNA16 UCN2 CXCL1 SCT HJV MT-ND2 HLA-DRA IL36RN SLIT3 TNN TNC CXCL3 FADD CA10 CSHL1
CCL8 RTP3 CD3E TNFSF13B INSL3 CLU BANK1 ARAP1 WNT4 TAFA5 RIT2 GABRA5 CBLC P4HB ITGB8 ADAM2 CD300LF MMP14 IL4 HIP1 AVP IL5 PTPRZ1 BID SNTG2
FYB1 CXCL13 IGHG1 EIF3A IGHG2 TAF6 TNFSF9 CD8B2 S100A9 CFC1B MOG NLGN1 SHC1 IGHG3 ANKRD13C MAP1A C1QTNF2 CCL20 PXN ITGB1 ERMAP TFF2 HSPA8 PSMC5 ACTN2
TRAF2 PRDX5 TIRAP BEX2 JAKMIP1 ACTN4 GFRA3 FZD8 CXCL2 CHRNA10 FKBP1B AREG GNA12 GSK3A AMN ADA2 ANGPTL1 IHH CD226 INSR PENK KITLG LCP1 CCL16 PSEN1
CBLB DLK2 NTF3 ITGA5 SEMA3A CD244 FCN2 NSG1 DBI SYT1 LY6H GABRG1 ARRB2 IL12B CCL14 JAM3 NPNT MPP1 ERBIN MAGI3 DPP4 WIPI1 ULBP3 DLL4 CLCF1
WNT5A IKBKB NPPC PDYN FGF4 DLL3 CTHRC1 LIFR IL22 DNAJA3 LY96 BLK UCN CDK5R1 LILRA4 LAG3 FIZ1 TP53 THY1 APOA2 SEMA3C FERMT3 CASK AGT TIMM50
CALR PYY FABP4 MSMP BABAM2 TAC1 CAV1 DEFB103A AKAP9 CCL21 TUB CYRIB FCN1 IL15 SMAD6 ALKAL1 TRADD CFL1 NHERF4 GOPC GABRB3 MLN CRK EPS8L1 SLC6A3
IL16 CD72 INHBA EFNB3 PIK3R1 GPRC5B TBP ATP5F1B BTN3A2 CX3CL1 IFNA7 CD4 DNAJC14 NHERF1 FGF3 TLN1 PGR THBS4 CADM1 ARHGEF1 PITPNM1 VCAM1 DIAPH1 CXCL17 TNFSF13
IL12A BOK SHC3 NRIP1 CD9 OPRD1 CXADR MED1 NCK2 PEX14 TLR4 GNRH1 ZNRF3 LAMA2 FLNA TGFA CD74 CD58 DLL1 MBL2 HBA2 IL2 CAV2 UCN3 EPO
SNED1 DOCK2 TNFSF12 TSNAX CDK5 SPP1 PLSCR4 ADAM9 RIPK1 DEFB130A LEPROT ADAMTS5 CLEC7A APOA5 SYTL4 MCHR1 TNFSF11 FGF9 IGFL1 P2RY2 NRXN2 CORT NRG2 SEMA5B MDM2
CD3G BTN2A3P LRG1 DVL2 SHANK2 MYH9 JAG1 LPL TRAF6 CLEC4D AVPR1A CSH2 BTNL9 IGFBP1 CA11 GPNMB MIF HLA-DRB1 TRIM25 HIF1AN RHEX INS IFNA17 CNPY4 DNAJA1
HMGA1 HRG PPP2CA NPFFR2 ESM1 ADRA2A YWHAH TRGV3 SEMA3F DAB2IP VAV2 LBP CCL5 COL3A1 CCN4 INSL4 ITGAM FN1 KCNA5 CCL18 PRKN IL17RA HCRT DEFB106A RGMA
RASA1 CCRL2 NTN3 RNF41 SEMA3E IL20 DRD2 ANKS1A TAC4 TIGIT PTPRC PIK3AP1 DDX54 TUBB ULBP2 ICAM3 CXCL6 APOA1 ITGB2 PSPN WIF1 ALCAM CXCL11 PDGFRB AGTR1
TYROBP BLNK IFNA8 GRK3 ANXA1 RNF43 MYOC STAT3 NISCH CPE NOTCH2NLA CIB2 AGRP PTCH1 TRAF1 UTS2 TENM3 ARRB1 IZUMO1R RACK1 PYCARD RYK ANKRA2 LGI1 IL6ST
TF BTC FBN1 GNAO1 KDR MR1 ALKAL2 IRS4 IL34 DLG1 SHC2 CCL4 THBS1 F2R GPR17 S1PR2 TRAP1 PIK3IP1 COL4A3 TLR5 CD151 MEGF10 FAP TRAF5 SHC4
PDE4D NHERF2 PDCL3 STX1B BEX5 CACNG4 PSCA TRBV7-9 S100A4 ASXL1 DIAPH2 SELPLG COL2A1 KIF5C WNT7A PITPNM3 CDH5 SEMA5A IL17RC PTCH2 GRAPL DMTN TRAV8-4 NARS1 EGFL6
INSL5 PGF FLRT1 CDH17 PDGFA F2 IFNA5 FGF18 APELA NF2 FRS3 KLRD1 QRFP RNF126 TOB1 RIMBP3C PLG HSPA1B INHA CCL19 VEGFD GPHN IL23R CISH CD70
UTRN TRIM24 FGF20 GH1 CSF3 SNX2 CXCL10 DAB2 GHRL LTBP4 REN IFNA4 TUBB4B MAP3K7 IGSF11 CCL4L2 S100A14 MESD BMP4 BMP5 SEMA3B ANAPC11 PHIP JAK2 IGFL4
VCP GHRH EGF P2RY1 CRTAM NPPB TAF4 MYO1C DLG4 SEMA4B CSNK2B LILRB2 BTN3A3 WNT9B ITGB3 SMARCD1 ICAM2 MAP7 ADAM17 ATP5F1A C1QBP NR0B2 ABCA12 IFNA1 HBEGF
NETO1 CCN3 TRAV19 EFEMP1 SNX4 TRGV9 ASIP FZD1 TRPC1 PMCH NTRK1 FLRT3 ITPRID2 PTPA CADM4 GNA11 FES CCL23 APBB3 GJA1 SMURF1 PICALM BMAL1 IGFBP2 CASP3
GIPC1 TAP1 TOLLIP COL5A1 CTF1 SACK1B IRAK4 SAG GDNF MAF1 TENM4 VEGFA TNF DLG2 MFSD6 CALCA TLR10 CD22 NCOR2 EFNA1 LHFPL4 ENG PTN FERMT1 SQSTM1
FLRT2 GREM1 BDNF ARHGEF11 ARMCX5-GPRASP2 IFNA2 APBB1 VTN ERAP1 ADCYAP1 SEMA4D HMGB1 S100B LEFTY1 NLGN2 CRH WNT7B UCHL1 CFC1 EDNRB TRAF4 CNTFR CD276 TCIM LAMA1
RAPGEF2 TSPAN4 LRPAP1 CCL13 GAL IGFBP6
